# ABC-type putrescine transporter activity

Organism: Mus musculus
Source: Gene Ontology annotations
Aspect: molecular function
Evidence codes: IEA electronic annotation; ISO sequence orthology; ISS sequence or structural similarity

Catalysis of the reaction: putrescine(out) + ATP + H2O = putrescine(in) + ADP + phosphate + H+.

Genes annotated directly (2):
- Atp13a3 (ATPase type 13A3): enables, IEA; ISS; ISO
- Atp13a4 (ATPase type 13A4): enables, IEA

Identifier: GO:0015594
Parent terms: is a ABC-type polyamine transporter activity; is a putrescine transmembrane transporter activity
